Disease: thrombophilia due to protein S deficiency, autosomal recessive
Species: Homo sapiens
Database: GenCC gene-disease validity submissions
Identifier: MONDO:0013791

Genes (1):
- PROS1 (protein S): definitive (autosomal recessive, Ambry Genetics); strong (autosomal recessive, Genomics England PanelApp); strong (autosomal recessive, Labcorp Genetics (formerly Invitae)) PMID:2149204 PMID:8972044; strong (autosomal recessive, PanelApp Australia) PMID:7545463 PMID:10063989
